Paget disease of bone
Homo sapiens, Alliance of Genome Resources disease annotations

A bone formation disease that has material basis in hyperactive osteoclast which results in abnormal osteoblast bone formation located in skull, located in pelvis, located in vertebral column, located in set of limbs.

Identifier: DOID:5408
Synonyms: osseous Paget's disease; osteitis deformans; Paget's bone disease; Paget's disease of bone; Paget disease, bone; Paget disease of bone, familial
Parent terms: is a hyperostosis
Child terms with annotated genes: inclusion body myopathy with Paget disease of bone and frontotemporal dementia (12); Paget disease of bone 7 (1); Paget disease of bone 2 (1); Paget disease of bone 3 (1); Paget disease of bone 5 (1); Paget disease of bone 6 (1)
Evidence codes: IAGP association of genotype and phenotype; IEA electronic annotation

Associated genes (6):
- INPP5D (inositol polyphosphate-5-phosphatase D): implicated via orthology, IEA based on Inpp5d (Mmu)
- OPTN (optineurin): implicated, IAGP PMID:20436471
- SQSTM1 (sequestosome 1): implicated, IAGP PMID:11992264 | implicated via orthology, IEA based on Sqstm1 (Mmu), sqstm1 (Dre)
- TNFRSF11A (TNF receptor superfamily member 11a): implicated, IAGP PMID:10615125 | implicated via orthology, IEA based on Tnfrsf11a (Mmu)
- TNFRSF11B (TNF receptor superfamily member 11b): implicated, IAGP PMID:12189164
- VCP (valosin containing protein): implicated, IAGP PMID:15034582

Further genes annotated to more specific terms (13):
- ANXA11 (annexin A11)
- EGF (epidermal growth factor)
- HNRNPA1 (heterogeneous nuclear ribonucleoprotein A1)
- HNRNPA1L2 (heterogeneous nuclear ribonucleoprotein A1 like 2)
- HNRNPA1L3 (heterogeneous nuclear ribonucleoprotein A1 like 3)
- HNRNPA2B1 (heterogeneous nuclear ribonucleoprotein A2/B1)
- HNRNPA3 (heterogeneous nuclear ribonucleoprotein A3)
- MSI1 (musashi RNA binding protein 1)
- MSI2 (musashi RNA binding protein 2)
- PFN1 (profilin 1)
- PSMC5 (proteasome 26S subunit, ATPase 5)
- TNF (tumor necrosis factor)
- ZNF687 (zinc finger protein 687)
